FOSL1 (FOS like 1, AP-1 transcription factor subunit)
Homo sapiens, ChEA3 tissue library, circulatory

Content: genes co-expressed with the factor in samples of this tissue

Co-expressed genes (300):
STX1A, TICAM1, TWNK, SLC25A28, YRDC, PPP1R18, ZYX, PPRC1, RRS1, SURF6, USP36, KCTD5, NHLH1, AOC2, RIPOR1, ZNF296, DPP9, DHX37, GPR4, OSGIN1, SUPT5H, PNO1, NCOR2, ZNF777, RMDN3,
FAM194C, SLC25A22, TRIM14, ZC3H3, CLASRP, SLC8A2, CDC42EP1, AMH, EHD1, SMTN, SACK1G, SP6, SRMS, ZC3H18, HPX, RELA, PISD, SRP68, TRIM26, SERPINB8, LRRC59, NEURL3, DDX31, RASSF1, NLRP9,
NOL6, SMTNL1, ETV7, FBRS, TEKT1, FARSA, LY6E, CEP170B, SAP130, SQSTM1, OR7E115P, ZNF319, SMAD3, FBXO39, NR1D1, OGFR, KLF16, VPS37C, ARPC5L, GMEB2, GJB5, ISG15, MC5R, IFIT3, CMPK2,
USP18, PATL1, SRM, ACR, CCDC86, KCTD13, EMC6, RSAD2, SNAPC1, ARL14, EIF4G1, HELZ2, BNIP3P11, PEA15, SUPT6H, PYY2, GNG3, ATP6V0C, REM2, ASB6, KLRG2, AP3D1, PPAN-P2RY11, ZNF598, PPP6R1,
RNF114, GPATCH4, GDF15, RRP12, NLGN3, GRINA, AC068134.10, MX1, TNFRSF12A, ATP2B3, OASL, IFIT5, FNDC8, ANO7L1, TECTA, PRCC, DDN, CRTC2, IFIT1, CLDN6, MYBBP1A, TXNDC11, PYY, MIA-RAB4B, SHFL,
SP110, DASS-161H22.6, HERC6, JHY, SYCE2, KLHL29, DNAJC11, SLC35C1, EPHA2, CMTR1, RP1-102E24.6, PTBP1, SGTA, IFI6, SHISA5, GTPBP4, IFIH1, SF1, MYD88, MARS2, ADPRS, OAS3, ARTN, CAPN15, SCAF1,
RIGI, RRH, NOP14, IRF7, UNC5CL, SPATS2L, ODC1, EPSTI1, CEP104, PML, ASCC2, STRN4, OAS2, SLC6A13, FUT7, POLDIP2, PRR22, CEACAM20, CCDC137, DCLRE1CP1, SLC5A11, OAS1, RP11-113K21.3, CORO7-PAM16, EEFSEC,
FCF1P2, TFE3, HSD17B3, FAM86C1P, RTP4, UBE2J2, CCNB3, SMIM23, NOLC1, PNPT1, UBIAD1, TRMT61A, NAPA, BCAN, RRN3, KLC2, VWA3A, OR2K2, SNAPC4, HLA-DOB, NXF5, RP11-55J15.2, TSSK5P, SERPINE1, ENDOU,
MAJIN, NCLN, MIER2, EPHA8, SPHK1, LLNLR-304A6.2, NOC4L, YKT6, KRT10-AS1, CHERP, CNDP2, GNAT1, PSME3, PLAC8L1, UNC93B1, GET4, C19orf47, GPN2, RP4-641G12.3, ZNF385A, RPS20P23, ARHGDIA, IFNA20P, AC005077.14, ALKBH1,
PUS1, TAP2, SART1, RBCK1, HSD3B2, MIPEPP3, BATF2, SIRT6, ZNFX1, RP11-2C24.5, PPP1R15A, ERN1, NAV2, DPY19L2P5, RNPS1, VARS1, MICAL2, ARHGAP39, KTI12, POM121C, ALOXE3, LY6G6C, HGS, GUCA1B, PLD6,
IFIT2, SEC23B, ZNF316, ZRSR2P1, NPBWR1, HMGA1, GSK3A, RP11-108F13.2, ACSM4, PDSS1, ZNF628, DHX58, PES1, NSUN2, GJB4, MED26, RP11-453E17.3, FAM110A, MIEF1, AIMP2, SF3B2, HERC5, PI4K2A, UTP4, FBXO6,
GAL3ST1, TADA2B, ARL8A, NUDC, NOP2, CNKSR1, UBQLN4, EFHD2, MGLL, SLC35G2, SETD1A, GTPBP1, OR6M1, SP140L, RP11-730A19.9, RFPL3S, IFITM1, BYSL, LASP1, FAM24B, AATF, ACHE, RDH12, FAM216A, TIGD4
